Organism: Homo sapiens
Source: Enrichr library BioPlex 2017
Set type: proteins that physically interact with the named protein or belong to its complex
Resource: http://bioplex.hms.harvard.edu/

Genes (17):
- ASGR2 (asialoglycoprotein receptor 2)
- SYNE4 (spectrin repeat containing nuclear envelope family member 4)
- SLC9A6 (solute carrier family 9 member A6)
- SLC39A4 (solute carrier family 39 member 4)
- SLC7A1 (solute carrier family 7 member 1)
- MPPE1 (metallophosphoesterase 1)
- CD1B (CD1b molecule)
- SLC39A9 (solute carrier family 39 member 9)
- RHOT2 (ras homolog family member T2)
- LHFPL4 (LHFPL tetraspan subfamily member 4)
- HLA-DPA1 (major histocompatibility complex, class II, DP alpha 1)
- VNN2 (vanin 2)
- B3GNT2 (UDP-GlcNAc:betaGal beta-1,3-N-acetylglucosaminyltransferase 2)
- B3GNT1
- GPM6A (glycoprotein M6A)
- HAUS7 (HAUS augmin like complex subunit 7)
- CSGALNACT2 (chondroitin sulfate N-acetylgalactosaminyltransferase 2)

Set: FKRP
